Lymphoma, Mixed-Cell, Follicular
Homo sapiens, DisGeNET, all sources

UMLS: C0079758
Class: Neoplastic Process

Score 0.3 or more (15):
- BCL2 (BCL2 apoptosis regulator)
- ATP6V1B2 (ATPase H+ transporting V1 subunit B2)
- ATP6AP1 (ATPase H+ transporting accessory protein 1)
- CREBBP (CREB binding lysine acetyltransferase)
- EBF1 (EBF transcription factor 1)
- EZH2 (enhancer of zeste 2 polycomb repressive complex 2 subunit)
- KDSR (3-ketodihydrosphingosine reductase)
- IFNA2 (interferon alpha 2)
- MTHFR (methylenetetrahydrofolate reductase)
- MTR (5-methyltetrahydrofolate-homocysteine methyltransferase)
- MYD88 (MYD88 innate immune signal transduction adaptor)
- TNFAIP3 (TNF alpha induced protein 3)
- TYMS (thymidylate synthetase)
- KMT2D (lysine methyltransferase 2D)
- RRAGC (Ras related GTP binding C)
